Organism: Mus musculus
Source: miEAA, miRPathDB GO Cellular component mature

microRNAs (3):
mmu-miR-27a-5p, mmu-miR-3093-3p, mmu-miR-675-3p

microRNA set: secretory granule
